Organism: Xenopus tropicalis
Source: Gene Ontology annotations
Aspect: biological process
Evidence codes: IBA biological aspect of ancestor

Genes annotated directly (2):
- LOC116408210 (chemokine-like protein TAFA-1): involved in, IBA
- tafa1 (TAFA chemokine like family member 1): involved in, IBA

GO term: neuroblast differentiation
The process in which a relatively unspecialized cell acquires specialized features of a neuroblast. There are at least four stages through which the pluripotent cells of epiblast or blastula become neuroblasts.
Identifier: GO:0014016
Parent terms: is a cell differentiation; part of generation of neurons
